Organism: Canis lupus familiaris
Source: Gene Ontology annotations
Aspect: molecular function
Evidence codes: IBA biological aspect of ancestor; IEA electronic annotation

Genes annotated directly (3):
- EIF4EBP2: enables, IBA; IEA
- EIF4EBP3: enables, IBA
- EIF4EBP1: enables, IBA; IEA

Genes annotated directly: enables, IEA (7):
SAMD4A PAIP2B CIRBP SAMD4B PAIP2 TRIM71 IFRD2

Further genes annotated to more specific terms (9):
CPEB2, ZFP36, ZFP36L1, CPEB3, CPEB4, PURA, GIGYF2, CPEB1, ZFP36L2

GO term: translation repressor activity
Antagonizes ribosome-mediated translation of mRNA into a polypeptide.
Identifier: GO:0030371
Parent terms: is a translation regulator activity
Child terms with annotated genes: mRNA regulatory element binding translation repressor activity (11)
